abnormal nuclear morphology during sporulation
Schizosaccharomyces pombe, PomBase single-locus phenotype annotations

A physical cellular phenotype in which the size, shape, or structure of the nucleus is abnormal during sporulation.

Identifier: FYPO:0008243
Parent terms: is a abnormal nuclear morphology during meiotic cell cycle

Genes whose perturbation gives this phenotype (1):
- meu10 (GPI-anchored protein Meu10): meu10delta (deletion, microscopy) PMID:11895484
